Gene set: JVM2
Species: Homo sapiens
Database: Harmonizome dataset CCLE Cell Line Gene Expression Profiles
Description: disease: leukemia, chronic, B cell (Cell Line Ontology, CLO_0007047)
Set type: cell line
Association: gene-cell line associations by differential expression of gene across cell lines
Measurement: gene expression by microarray

High expression (703):
IL12B, KLHL6, IGHV3-9, P2RY10, RGS1, CCL22, GBA3, PPM1A, IFNA2, ADPRH, KRTAP17-1, MIR4500HG, ZBTB32, CD80, SLAMF1, HUWE1, SNX4, CCL4, ZMAT3, MSL3, CLEC2D, EBI3, IGLV2-14, WDR91, HVCN1,
GPR132, RNF4, AAA1, B3GNT2, BAZ2A, DUSP2, CCDC50, NFKBIE, MAP4K1, MKNK2, MIR29C, CD82, TNIP2, TACC1, DNAJC14, HLA-E, FGR, CLDN14, LILRP2, LYLDT1, TRAF1, CD86, UTS2B, HLA-DRB6, PIK3R6,
CD48, IGFLR1, CD226, KIF3A, AFTPH, LY75, TFEB, LINC03040, GADD45B, MFN1, ALPK1, EHD1, IRF2, UTS2, NFKB2, MIR155HG, SPAG5-AS1, TM2D3, RBM19, LINC00158, KRTAP9-3, HLA-J, SNN, SEMA7A, TMEM277P,
MAPK8, CLUHP3, CTC1, SERPINB9, SLAMF7, CCR7, BCL2A1, TBX21, LOC100506258, PARP15, THEMIS, ILRUN, SOCS1, HIVEP1, MAP3K8, TNIP1, LNX1, TNFSF9, LSS, CYTH1, SIDT1, HLA-DPA1, HLA-F, FMNL3, MMAA,
RILPL2, CD74, MTMR4, DUSP5, ZNF341, TNFAIP8, RASGRP1, LILRB1, TNFRSF13C, SNX29, DDHD1, NFKBID, IFI30, BTLA, EOMES, LINC00588, IGHV3-23, STAG3, REL, MED26, CXorf38, TMEM140, PLEKHG7, XRN1, HLA-DQB1,
FNBP1, IGHM, NFKBIA, RAB5B, CD40, ARHGAP31, ZNF267, COMMD1, IL21R, STX11, IL4I1, FEZ1, INPP5B, CYTIP, LOC100506476, PI4K2B, ZC3H7A, GPR55, LAMP3, APOL3, PATL2, TNFAIP3, PRKCB, CD274, CFLAR,
TRIM69, LTA, USP35, BTN3A1, ARPP19, RUNX3, OR6A2, PARP9, PTPN22, PLEKHO2, LRCH1, NDE1, CES5A, SPG11, NHLRC3, POLK, GPATCH2L, APOBEC3G, UNC119, ISCU, PAK1, RUBCN, PRDM2, PARVB, RAB21,
PPM1K, PPTC7, HLA-DOA, CNBP, MCOLN2, SPIC, MYOC, TIGIT, HLA-DRB1, ANGPTL6, CBX7, DUSP16, UPB1, TSPAN33, RHOG, HERC1, NCOA3, GABARAPL2, TNIK, HTT, CYP2C19, DHX58, OAS3, FHOD3, CCDC32,
SP140, USP12, HCLS1, DOT1L, PAOX, TLK1, ARHGAP9, MOB1A, CELF2, LOC145845, FBXO33, LOC400958, CALHM1, POPDC2, CSN2, SP4, AKAP13, CCR9, HCG26, CYRIA, HLA-DRA, MIDEAS, NUMB, TNFSF14, LINC01588,
RABL3, GPSM3, NCALD, ENTPD1, ANKRD44, RAD50, NLRC5, TMEM106A, STK4, ANO3, SERPINB10, ILDR1, SMAP2, CLECL1, AQP9, IFNG, NEURL3, ZNF460, SH3BP2, PAPOLG, THEMIS2, LINC00029, SAMD12, EPS15, LOC100128993,
PIKFYVE, ATP1B2, TMEM235, MBD4, FAS, SIAH2, SPOPL, BHLHE40, OR10A5, RC3H1, IRF5, SLC15A4, VASH2, PPP1R16B, ADARB2, KIR2DL4, WSB1, MRGPRX2, PTPN6, LRRK2, CDC42SE2, EPSTI1, RAB8B, CYLD, FBXW7,
SEPTIN1, IKZF2, ZFAT, NFKB1, CPEB2, RAB9A, IRAK2, KDM4B, GBP4, TRAV36DV7, IFI44L, NBN, EEA1, SPECC1, RAB28, ITPR1, KRTAP11-1, CETP, IFIH1, TET3, LITAF, TNFRSF14, HYAL4, ANXA6, ITPR2,
TMEM225, LOC100049716, GPR174, LOC100505564, UVSSA, SLC10A2, CD53, DENND2D, UFL1, UNC13C, RIPK2, ODF1, IKZF3, NCF2, XIST, CLDND1, RAB2B, LOC374443, STAT5A, CD58, TNFRSF13B, TREX1, STAT2, XCL1, PLA1A,
PIK3CD, RAB29, SENP5, MAP4K2, CCND2, IFNB1, OTULIN, RAPGEF1, TLR5, RNF19A, NECAP2, DMXL1, TRAFD1, LAG3, FBRS, PMAIP1, EVC2, LOC401320, HCP5, MOB3A, PTK2B, ASB2, ZBTB43, ZCCHC13, SNX11,
PCNP, GPR65, CD22, CORO1A, CDKN1A, PPY, TMCC3, PIGR, BACH1, RO60, MAP3K5, KCTD13, TRAJ41, ANXA7, TNFRSF8, RMC1, ASMTL, NLRP1, BCL2, PDE10A, TIFA, KIR3DL2, PSMB9, DNASE1L3, CXCR3,
ITSN2, BTAF1, LSP1, DNAAF1, TNF, TVP23A, KLF8, ATF5, CD70, ABCA5, CMPK1, LNPEP, SOS2, HERPUD1, STAT3, DENND4A, TYMP, BLNK, CPOX, KRABD5, DNAJB5, SLAMF6, HLA-DQB2, ITGAX, RABGGTA,
HCG22, LYN, GPR15, CIB1, SNX25, INTS6, GRB2, DAPP1, DENND3, PIM3, SLC12A3, NCR3, JAKMIP1, ANKRA2, RAP2C, EHD4, TRIM22, UVRAG, SEC24A, ATP11B, PELI1, ATP6AP1L, PNOC, AKAP11, MACC1,
RPGR, UVRAG-DT, COLEC10, ARID5A, ACSL1, ISG20, PARP3, ARHGEF3, PARP14, CCL18, IZUMO4, DDX4, LOC100505782, IFNA10, GBP5, GHITM, CIMAP1B, B2M, C20orf204, IQSEC1, HLA-F-AS1, IL2RB, TAPBP, BCL2L10, ZDHHC18,
MAPKBP1, MTERF4, GPHA2, FSTL5, UBA7, HERC5, STAC3, LINC00901, PTP4A3, IRF4, SKAP1, KCNN3, CRLF3, RNF157, ZNF710, DNAJB14, SLC7A7, PLEK, VNN2, ORAI3, HCST, BTG1, SLC15A3, CPEB4, GPR137B,
RAB27A, JAK3, BIRC3, NSMCE3, ZRSR2, KLK1, PBX3, LCP1, CARF, IL23A, MAPKAP1, TNFRSF9, ITGAL, MR1, CD101, VPS33B, GRHPR, SFT2D1, RORA, KPNA1, SLC39A9, OR5E1P, NR4A3, PBX4, RIC1,
GTPBP1, HELB, INPP4A, ATP6V1A, HLA-DPB1, CHD2, WNK1, SAMSN1, GSK3B, KL, MREG, OR1J4, OAS2, FCMR, ICAM3, CCDC30, EGOT, ZBTB11, IGHD, CXCR5, CMTR1, ARHGAP30, LOC100131564, PIK3R5, APOBEC3C,
TUT7, ST6GAL1, EGR3, LCE1B, TBC1D4, MNDA, LINC00427, PRKAR1A, LAPTM5, PIP4K2A, DPPA5, POU2F2, GTF2E2, PLCG2, HDGFL3, DAPK1-IT1, RGS3, PFDN5, SRMS, TSC22D3, CD69, TMEM161B, LILRB4, LOC731424, IL2RA,
CARM1, PRL, B3GALT4, LYSMD2, TP73, TCF7, FCRL4, GIMAP4, OPA1, IER5, RFX3, TRAF3, SLC25A41, ZC3H12D, CCDC28B, ZRANB2, GRK5, SIRPG, ADORA2A, RIOX1, PHACTR1, MED28, UBALD2, GARIN2, ZFC3H1,
CCT8L2, TNFRSF1B, TERF2IP, TRAC, SP100, FCER2, SP110, EIF2AK3, ZUP1, CD207, VPS13C, GPR84, BTN3A2, CDC42SE1, MALAT1, ARAP1, CD52, CAMKK2, MYO1G, POU3F1, SELENOT, SH2D2A, ALOX12P2, LPXN, LAIR2,
LRRK1, FYB2, ARPC5L, GPR153, LOC728175, FAM215A, MIER1, MUCL3, ZSCAN23, LOC100507557, COL9A2, CCL5, LRRC25, MAP2K4, TNFSF12, TLR6, NTRK2, CHIT1, JAK2, CHI3L2, ZBTB38, RIN3, TLR7, ITIH1, TAS2R8,
DTX3L, CREBRF, CACNB4, LRCH3, XPO6, GABRA4, EGR2, IL15RA, NT5DC4, TYW3, GUSBP11, LARP4B, PRF1, TMEM207, CARINH, CRYZ, EDA2R, LOC100507156, STX8, SSH2, GIMAP8, PSIP1, LOC100506851, IQCB1, DENND6B,
PLA2G4C, BORCS5, ACADM, DUSP21, LY9, SEC24C, GNG8, BHLHE22, FCGR2B, GVINP1, SEC61B, LZTFL1, IPCEF1, RASSF3, SEPTIN8, STX4, TESK2, ADAMDEC1, ATF3, HLA-B, HLA-A, OAZ1, IRF7, SYNGR2, CYTH4,
KRT77, PASK, CSF2RB, ALDOC, PGPEP1, NPY2R, LINC02880, SLC6A4, RASGRP3, CLEC4A, RAB3GAP2, SMCR5, CDV3, MBNL1, PSMB10, NCBP2, FUCA1, CALCRL, GABRQ, ARID3A, TM6SF1, RNF148, MIR99AHG, CEP135, DCUN1D1,
ATP5MC2, NAMPT, MDFIC

Low expression (324):
PRKCI, COQ2, CERS2, REXO2, RBMY3AP, RAD21L1, LGALS2, LRRC59, JARID2, APLP2, HSBP1, UBAC2, BZW2, DNMT3B, ELOB, REEP4, SNX30, RHEB, CRYBA1, MED13L, CEP128, DESI2, MPHOSPH6, WRNIP1, MEX3D,
INF2, MXI1, WASF1, PIGC, ANKMY2, CFAP20, ZNF281, TRIP13, CTBP1-DT, FOXO3, DYRK2, TSPAN13, MAP3K20, IFT140, ZSWIM7, DSTYK, GPC2, CYP4F11, AUH, HEBP1, NAE1, RFK, NQO2, RASIP1, CCDC112,
ACO1, RCN2, TMED1, EFHC1, ITSN1, PSRC1, LRP11, TSPAN3, DEF8, ASPDH, INTS10, ALMS1, ACVR1, DUSP14, TEX261, DUSP9, MBOAT7, RBFOX2, DTYMK, CCSAP, MAP4K3, STXBP1, PGRMC1, SKI, KIAA0825,
ZNF596, TIFAB, SEMA3D, FANCC, GDE1, TNMD, NFIL3, ZNF555, USP53, YAE1, SLC4A2, DIPK1B, ITGAE, SIAH3, R3HCC1, SETD7, USP6NL, ALG8, PHC2, ZNF358, B3GLCT, SLC41A1, CSE1L, PRDM8, DET1,
RBM4B, KCNA4, SCARB2, DYNLL1, STRA13, MTSS2, PRR19, CUX1, HIP1R, PSMC5, TMEM65, ATXN7L1, RBBP8NL, C19orf81, WDFY3, ID1, KRAS, LOC100506870, SLC2A4RG, SPIN1, BCAP31, UQCC3, KLHL31, ERGIC3, PODXL2,
PKMYT1, WDR73, SPRED2, ACVR1B, RUSC1, SRD5A3, GPRIN1, OR7A10, FOXP1, PAFAH1B3, ACSS2, NDRG1, SYS1, HRAS, MEPCE, C1orf53, RPP40, TBC1D16, SLITRK2, PLA2G1B, HOXB13, SEPHS1, SLC27A4, CALML5, ARLN,
MRTFB, PHLPP1, LANCL2, HDAC4, ZCCHC14, TMEM106C, ANLN, PPP1R16A, OSBPL1A, DDX56, ZNF562, TANC1, ICMT, UTP4, B4GALNT4, TTC8, TPD52L2, ZBTB3, PXMP2, LMAN2L, CAPZA3, ZBTB45, KCTD3, NPDC1, PLPP1,
PRR22, CIAPIN1, VANGL1, CCNB1, PTTG1IP, PRCP, TRAV8-3, STK39, GLRA1, ZDHHC16, HOOK2, SLC31A2, CCNJL, DEPDC1, PPP3CA, REEP2, IGF1R, EDDM3B, RUVBL2, CHST13, ENOSF1, CLCN2, PSMC3IP, SCAND1, GANAB,
ELANE, CTSL, KPTN, ANAPC7, POLR3B, FIS1, ABCC5, ZMYM3, ZNF252P, PLK5, FMNL2, TM9SF1, PACS2, CASKIN2, NOSIP, CAPN5, SVBP, PIGW, EGLN1, NHSL3, MORC2, BPHL, TK1, GAS2L1, SIGMAR1,
TUBB4B, ZNF395, SNX24, FEZ2, LIN9, LAPTM4B, SLC39A10, GALR2, MT1M, FANK1, ZFP41, RAB40C, RAVER2, DROSHA, RABIF, ANXA13, ASB13, CLN6, ATP6V1C1, C1orf87, VN1R1, NME7, SLC41A3, GPR83, CSKMT,
RHBDD3, NUBP2, SLCO1B1, CTSV, CNIH1, ARHGEF10, UGGT2, IPO7, AADAT, USP54, DIP2C, IFTAP, SERAC1, PPP4R1, ZNF629, ZNRF3, PCYOX1, POMGNT2, TTLL5, DHX40, ELOC, CYB5D1, SNAI1, LOC441204, LRRC8A,
KBTBD2, MED20, PPP1R37, ZNF57, ZFTA, POLE3, SHMT1, SAPCD2, ERCC6L2-AS1, TMX2, URB1-DT, B3GALNT2, TMEM18, PRDX6, DNTTIP1, SH3BP4, PHAF1, THAP7-AS1, ANKRD13B, PKNOX1, POLR2L, NRIP2, TMEM229B, NOG, GPR162,
LOC646762, EPC2, FNBP1L, MBTPS1, OAT, PPT2, PTDSS2, LLGL1, POFUT1, SLC22A23, TMEM184B, B3GAT1-DT, PDK4, LOC286359, SBF2, CDK10, RBMS2, RELL1, CASP16P, FTHL17, ABCA11P, DYNC1LI2, MKKS, SHC2
